microRNA set: regulation of integrin biosynthetic process
Species: Mus musculus
Database: miEAA, miRPathDB GO Biological process mature

microRNAs (2):
mmu-miR-503-5p, mmu-miR-664-3p
